Organism: Drosophila melanogaster
Source: Alliance of Genome Resources curated wild-type expression

Genes expressed here (1):
- fru (fruitless): (adult stage, in situ reporter) PMID:24440391; (adult stage, immunohistochemistry) PMID:24440391

Structure: adult fruitless vPR6 (female) neuron
Adult female fruitless neuron with its cell body in the lateral posterior prothoracic neuromere (Yu et al., 2010).
Identifier: FBbt:00111150
Synonyms: female vPR6 neuron
Parent terms: is a adult fruitless vPR6 neuron; part of female organism
